gga-miR-6553-5p
Gallus gallus, miRDB v6.0

Method: targets predicted by MirTarget, scored from 50 to 100; a score above 80 is most likely real

Predicted targets, score 80 to 90 (63):
- NCOA6 (nuclear receptor coactivator 6)
- LOC101750112 (polyketide synthase PksM-like)
- HS3ST4 (heparan sulfate-glucosamine 3-sulfotransferase 4)
- ADD1 (adducin 1)
- FRYL (FRY like transcription coactivator)
- TMEM255A (transmembrane protein 255A)
- DCAF8 (DDB1 and CUL4 associated factor 8)
- XKR7 (XK related 7)
- SOCS5 (suppressor of cytokine signaling 5)
- RHOB (ras homolog family member B)
- AXL (AXL receptor tyrosine kinase)
- PODXL (podocalyxin like)
- YPEL5 (yippee like 5)
- GRAPL (GRB2 related adaptor protein like)
- AURKB (aurora kinase B)
- TTYH1 (tweety family member 1)
- WDR89 (WD repeat domain 89)
- TERF2 (telomeric repeat binding factor 2)
- NAT8L (N-acetyltransferase 8 like)
- ABCA2 (ATP binding cassette subfamily A member 2)
- DHX58 (DExH-box helicase 58)
- UBN2 (ubinuclein 2)
- FGD6 (FYVE, RhoGEF and PH domain containing 6)
- ARMC8 (armadillo repeat containing 8)
- AKIRIN2 (akirin 2)
- ISCU (iron-sulfur cluster assembly enzyme)
- KRT7 (keratin 7)
- GJB6 (gap junction protein beta 6)
- RXFP1 (relaxin/insulin like family peptide receptor 1)
- ANKRD52 (ankyrin repeat domain 52)
- FAM155B (family with sequence similarity 155 member B)
- LARP4B (La ribonucleoprotein domain family member 4B)
- SLC38A12 (solute carrier family 38 member 12)
- PES1 (pescadillo ribosomal biogenesis factor 1)
- CSMD2 (CUB and Sushi multiple domains 2)
- NCEH1 (neutral cholesterol ester hydrolase 1)
- NAA60 (N-alpha-acetyltransferase 60, NatF catalytic subunit)
- PAIP1 (poly(A) binding protein interacting protein 1)
- TENM1 (teneurin transmembrane protein 1)
- CPEB3 (cytoplasmic polyadenylation element binding protein 3)
- SF3A1 (splicing factor 3a subunit 1)
- TMEM170A (transmembrane protein 170A)
- CYP2J19 (cytochrome P450, family 2, subfamily J, polypeptide 19)
- LOC417113 (carboxyl-terminal PDZ ligand of neuronal nitric oxide synthase protein-like)
- WDR82 (WD repeat domain 82)
- PSMD5 (proteasome 26S subunit, non-ATPase 5)
- ASXL1 (additional sex combs like 1, transcriptional regulator)
- CLASP1 (cytoplasmic linker associated protein 1)
- RUSC2 (RUN and SH3 domain containing 2)
- CENPH (centromere protein H)
- CAMSAP2 (calmodulin regulated spectrin associated protein family member 2)
- DOK6 (docking protein 6)
- TNFRSF13B (TNF receptor superfamily member 13B)
- ARHGAP39L (Rho GTPase activating protein 39 like)
- RNF11 (ring finger protein 11)
- RHOBTB1 (Rho related BTB domain containing 1)
- PRPF38B (pre-mRNA processing factor 38B)
- FCN3 (ficolin 3)
- DENND3 (DENN domain containing 3)
- RAD51B (RAD51 paralog B)
- LYSMD2 (LysM domain containing 2)
- ARRDC2 (arrestin domain containing 2)
- IQSEC3 (IQ motif and Sec7 domain 3)

Predicted targets, score 90 to 100 (33):
AFF4, ATG4A, BAIAP2, COLGALT2, CPEB1, GRIK3, HOMER1, IFFO1, KIAA1217, KLHL28, KYAT1, MKL1, NRIP2, NUP58, PFKFB2, PKP1, PLCD3, RBFOX2, RHOU, RIMS2, RNF145, RNF222, SIGMAR1, SLC6A4, SNX32,
TAOK1, TRAF2, TSC22D2, UBE2G1, XKR6, YIPF3, ZFAND5, ZNF710

Transcript models since retired from RefSeq, score 80 or more (61):
XM_015287962 XM_004937132 XM_004937131 XM_004938814 XM_015288065 XM_015299600 XM_015291331 XM_015288046 XM_015288009 XM_015287979 XM_015300937 XM_015287498 XM_015299271 XM_015288220 XM_003642968 XM_015294825 XM_015282141 XM_015279343 XM_015288085 XM_015291334 XM_015298865 XM_015282981 XM_015296276 XM_015291332 XM_015282980
XM_015282028 XM_015288062 XM_015278325 NM_001012598 XM_015295751 XM_015282030 XM_004935372 XM_004941383 XM_015282982 XM_015299277 XM_015277479 XM_015277480 XM_004938815 XM_015282033 XM_015294191 XM_015279932 XM_015294250 XM_004943365 XM_015279350 XM_015293897 XM_015282061 XM_015285681 XM_015290549 XM_015288075 XM_015291327
XM_015297810 XM_015291330 XM_015279396 XM_015288060 XM_015291525 XM_015291329 XM_015295750 XM_015279150 XM_015279361 XM_015299656 XM_015299598
